Organism: Homo sapiens
Source: Enrichr library huMAP
Set type: proteins that physically interact with the named protein or belong to its complex
Resource: http://proteincomplexes.org/

Genes (12):
BTBD1, COPS2, COPS4, COPS6, COPS7A, COPS8, CUL2, CUL4A, CUL4B, DCAF11, DDB2, RBX1

Gene list: COPS3
